Organism: Escherichia coli K-12
Source: Gene Ontology annotations
Aspect: molecular function
Evidence codes: IBA biological aspect of ancestor; IDA direct assay; IMP mutant phenotype

Genes annotated directly (2):
- mutY (adenine DNA glycosylase): enables, IBA
- mutM (DNA-formamidopyrimidine glycosylase): enables, IDA PMID:2052552; IMP PMID:21601577; IBA

GO term: 8-oxo-7,8-dihydroguanine DNA N-glycosylase activity
Catalysis of the removal of 8-oxo-7,8-dihydroguanine bases by cleaving the N-C1' glycosidic bond between the oxidized purine and the deoxyribose sugar.
Identifier: GO:0034039
Synonyms: 8-oxoG DNA N-glycosylase activity
Parent terms: is a oxidized purine nucleobase lesion DNA N-glycosylase activity
